LASS6
Homo sapiens, Enrichr library BioPlex 2017

Set type: proteins that physically interact with the named protein or belong to its complex
Resource: http://bioplex.hms.harvard.edu/

Genes (15):
- ATP2B2 (ATPase plasma membrane Ca2+ transporting 2)
- C3AR1 (complement C3a receptor 1)
- CHRM4 (cholinergic receptor muscarinic 4)
- FPR2 (formyl peptide receptor 2)
- GPR21 (G protein-coupled receptor 21)
- GPR84 (G protein-coupled receptor 84)
- HTR2C (5-hydroxytryptamine receptor 2C)
- IPPK (inositol-pentakisphosphate 2-kinase)
- LPAR1 (lysophosphatidic acid receptor 1)
- P2RY12 (purinergic receptor P2Y12)
- POMK (protein O-mannose kinase)
- RETREG3 (reticulophagy regulator family member 3)
- TXNDC15 (thioredoxin domain containing 15)
- UPK1A (uroplakin 1A)
- VIPR2 (vasoactive intestinal peptide receptor 2)
